Gene set: VCAP
Species: Homo sapiens
Database: Harmonizome dataset Achilles Cell Line Gene Essentiality Profiles
Description: Human prostate cancer cell line. (BRENDA Tissue and Enzyme Source Ontology, BTO_0003215)
Set type: cell line
Association: gene-cell line associations by sensitivity of cell line to gene knockdown
Measurement: relative cell proliferation

Increased fitness (477):
CETN3, RGSL1, MSH2, MFN1, IVNS1ABP, PAF1, DERA, RGS17, KRT79, SLCO2A1, C8A, HPR, CAPZB, NDUFB7, SSX3, CRLF3, MITF, GALNT13, PCDHA6, ADGRE1, IL10, BHMT2, SNAPC1, EGFR, ABCD2,
TFB1M, QARS, PTENP1, POLDIP3, AMD1, ERCC6L, MIF, SPINK2, AGPAT5, ZNF676, FBXO17, HDAC1, UGT2B4, MAP3K21, SSX7, PTEN, TAS2R38, PLSCR1, ACR, CCL19, ADH6, A2ML1, PRKG1, RAB35, CNTFR,
ANTXR1, RORA, P2RX4, EGFL6, CDK19, KIF16B, SLC34A2, SRGAP3, PDE7B, NAMPT, UBXN8, IKZF5, CRMP1, RIN2, MUCL3, MAPK9, DHX37, ATP5F1EP2, NDUFA8, SSX6P, JUNB, ZNF449, HMMR, PRDM7, H4C16,
SLC22A9, FUS, SARS1, TMC7, ZNF766, DDX27, KDM4A, MAP3K13, POU2AF1, ELAC1, CDC37, STRN3, POLR2I, LMO7, CNBP, TAF1B, AOX1, RHPN1, ADAMTS9, SRBD1, CPN1, ZBTB17, SP4, DBH, RAB23,
PPT1, CIB3, DDX41, NAV3, ATP5F1C, SLC25A4, IMPA2, RPS4X, PRDX3, PTPRC, KIF20A, PABPN1, CD36, FBXW2, PLPPR1, TAS1R2, PTDSS2, PCDHA4, STYX, SHOX, AUP1, ZNF728, PTBP1, NAA20, EIF4A1,
EIF2AK3, SLC7A1, PGAP1, DGKG, ADPGK, PDIK1L, TRAF1, MKRN3, ABHD2, BMPR1A, ATXN10, ADAM29, POLR2J, MBD6, IFNA21, PCCA, KAT7, KCNE1, DGKH, ARSF, KLK15, AK2, CTPS2, LEO1, HTR4,
SSX2B, STK35, HSP90B1, HCCS, DPP3, CYP26A1, ZNF25, SLC25A20, SLC35H1, PBK, SERHL2, ADI1, SRSF4, VSX2, IL2RB, ZNF426, PIGK, DDX4, TMOD1, DECR1, ZNF207, SNX15, PPP2R2A, CLEC3B, TRIP11,
UGT2B17, R3HDM2, BRD1, USO1, QSOX1, SNTB1, PCDHA2, AFF4, SLC4A7, PRKDC, RUVBL1, PGAM1, LPA, HSPA9, SENP3-EIF4A1, ZNF628, COL14A1, ADCY2, ZFP64, DCTN4, CBFA2T3, MPL, WEE1, TAS2R42, TMEM14A,
SNU13, DDX5, TMPRSS11D, RBM5, IFT57, ELMO3, CYP51A1, P3H2, IL4R, LYRM2, GPR27, SLAMF1, H3-5, CTR9, GAL, SCN1A, IFT54, CDC34, UBE2D2, GNAI2, ORM1, RAPGEFL1, MBL2, NR3C1, DEFA3,
CSTB, PIK3R1, ARID1B, ZNF529, NUP54, MAP3K11, PDCD4, CCNL1, SLC25A18, ENTPD3, POU3F4, CDK9, DBN1, RAB34, GJB1, ITGA3, PTGFR, BMP15, PKMYT1, CST3, PLSCR4, CLNK, ACHE, EPM2A, FDPS,
NQO2, CHST10, TUFT1, MRPL37, PECAM1, MOB4, DYRK1B, B3GAT3, PRDM5, SOCS4, ADAM21, PTPRF, H4C5, ADRB3, RHD, MASTL, CLK2P1, OR7E5P, RARRES1, SFXN2, TERF1, DPM1, ZNF707, NCLN, HDAC7,
MMP15, MAFF, GSS, ARAP3, CXCR6, PRPSAP2, USP17L4, MRPL38, BMAL1, NDUFV2, NOP16, SMS, EMX1, EIF2D, CLNS1A, GRIN3A, ECHS1, USP17L3, DCHS1, SUGT1, TMPO, CCL21, TAS2R20, IL16, PLA2R1,
NDUFAB1, NLRP3, LOC441528, SCN5A, PNP, UBA52, GAPDH, SLC16A14, DIDO1, EAF2, CPA4, SLC18B1, NGF, DOCK2, SUPT6H, CCNG1, YME1L1, TXNRD1, RBKS, BMP6, CRP, LIMK2, ACP7, SCN1B, NDUFA5,
NLN, EPCAM, EXO1, ALX4, WT1, KRT24, CD300C, UGT1A3, RNH1, PLSCR2, RAB28, IMPDH2, METAP1, KRR1, PPP2R2D, POLR2J4, TNP1, CLN8, SLITRK5, FIP1L1, PTPN1, GMIP, GPM6B, MEF2A, GMPS,
OR10A5, PPIH, PCDHAC1, CAPN5, PAN2, GNA14, TIAM1, GH1, TCEA1, SP2, OR1B1, GPR135, OGDH, CLK1, ERI1, GFUS, RPL6, DHX8, CLDN18, SYT4, TPST2, HLX, SPINK4, CDX4, HS6ST3,
S100A6, ZNF791, SBK1, GAB1, PRAG1, CD59, SEC24D, EIF3E, TAS2R5, THNSL1, XPOT, OGG1, PTCH1, TTC23, MAP3K14, PPT2-EGFL8, EPS15, SIRT1, HABP2, HAS1, INHBA, PDCD1, SNTB2, TFRC, ACACA,
PAPPA, MCTP1, ZNF16, KLRC3, PTGS2, LONP1, ZNF439, ALDH1B1, PDE6G, GAL3ST4, ADIPOR2, ACTR6, PAICS, RCSD1, EPS15L1, ZFYVE16, RTRAF, PIK3R5, PON2, RRAGA, CHEK1, KCNA1, FBXO3, PRG3, ASMTL,
PARP6, UGT2A1, SLC30A1, PLK4, HIF1A, MDM4, TRPS1, TUBA3C, USP17L5, NAALAD2, AKR1D1, OAZ1, FAM13A, ZHX2, IL17A, ERVW-1, ME2, PHKA1, RCN2, LTK, PAN3, POLR2K, CELA2A, CLDN8, TSPOAP1,
TBL3, SYCP2L, RAP2A, CTSE, LYPLAL1, POLL, OGT, MDH1B, PCDH11Y, CLPB, CDS1, VPS28, RHOG, NDUFS7, IFNA14, TRNT1, PZP, UTRN, HYAL1, HTR7, IFNA5, CXCR2, ZNF146, ITPKA, ZRANB1,
KRT17, USP2

Decreased fitness (552):
CSGALNACT1, SLC33A1, MATR3, PDAP1, ZMIZ1, SKIL, ZNF556, IFNA6, B3GNT4, RGS16, ENTPD2, DOCK5, SET, ASRGL1, CTAGE1, RNASET2, BCL2L2, PTPN7, TRIP4, PHKB, SDR9C7, HOXB6, TBX3, SKI, SFSWAP,
TCF19, DUX3, CARD9, IRS2, CBR3, HOXB8, FLG2, HNF4G, IQGAP2, SLC39A13, KCNB2, IFNA1, LAMB3, IGLL1, RPS6KB1, GPAT4, NSD2, ARHGAP24, CABP4, ELP4, LUC7L2, SRSF3, TANK, SLC10A3, HNRNPA3P1,
INTS3, TBX5, PCSK1, ZNF462, CALB1, MAP3K12, H2AC16, HLA-DMB, TBC1D8, INS-IGF2, IGF1R, OR52B2, ZKSCAN4, PMM1, MORC1, EGR3, ARHGEF4, DHPS, MTMR14, CAP1, HNRNPA3, MSRA, BCOR, IL25, C1orf87,
CYSLTR1, ALX3, SORD, TRIM63, CHD5, RAD52, QTRT2, TIRAP, TBP, CD84, FUT6, FGF22, KIF17, RHOV, PPP1CB, RPS6KL1, BMP2, LRRK2, CHRM4, FAT2, TSLP, TMEM234, NPTX2, SLC25A22, MOS,
ZNF500, MS4A7, KLHL4, FOXA1, PURA, GARS1, HNF1B, HOXC13, G3BP1, KLF6, GPR75, RB1CC1, CARS1, ALDH3B2, RASL10A, CRYAA, RHBDL1, UBAP2, NDUFB3, P2RY6, PLS3, H2AC25, SPSB1, OTX2, ZNF267,
EHMT1, PRSS12, ASGR1, ADCK5, GFOD1, OAT, TNFRSF17, CRYBB1, ARHGEF3, KIF13B, TDRD9, ZNF721, LPGAT1, GUK1, ATP2C2, PRDM4, OR2H1, SF3B4, SQOR, ABHD16A, AEBP1, RIT1, PXK, LIG3, NR2F6,
ARNT, PDS5B, FOXH1, UHRF2, CALML3, ALG13, MAP2K6, MID1, DR1, HAUS1, SLC34A1, TUBB8, THRB, PACSIN1, MAB21L2, SHLD2, SEC62, RDH8, SLC28A1, MT1F, NTRK1, SGCB, DLG5, EZH2, SLC2A3,
ATP11A, ICOS, RASA2, STRN4, GRK1, GPR83, H3C1, H2AC7, SARDH, ZNF322P1, MAPKBP1, HCK, ATG4B, CACNA2D2, GPR32, KATNB1, CERT1, TRIP12, RNF217, GPX4, MBNL1, ACVR1, SIRT4, PCDHGA10, LCK,
KIFC1, HCAR2, STAT5B, COL8A1, ATP2B1, ZNF141, INSRR, CAMK1, GTF3C1, WWP2, PHB1, UBE2L3, SRM, POLA2, SLX9, ADRM1, LHX8, RNPS1, PRMT6, VTA1, KHSRP, DNAJC8, PIM1, EID2, PTGS1,
EP300, CCKBR, TRIM26, P3H1, ZNF257, SP8, COX6B2, RGS19, FUBP1, RARS1, SLC15A2, FAF1, TADA3, RNASEH2A, CD99, PKN3, PGLS, INPP5D, IFNA13, IL18R1, MAP3K4, MAP2K3, ACTN4, SPDEF, CTDSP1,
MRPS16, DNAJB12, ENPP5, NECAB2, PEX12, TNS3, ECH1, S100A3, LIPM, PLSCR3, HUWE1, PHACTR4, CYP2R1, BCKDHA, INMT, CALM2, BTAF1, ZNF729, TRUB2, SLC3A2, OR2J2, H2AC15, CKAP5, CPSF3, PCLO,
NOTCH1, ADGRD2, DHX9, AWAT2, ACSL4, H3C4, ADIPOR1, H1-7, LYN, MS4A6A, CHRNB1, DIO2, RPS6KA4, ATXN3, ZNF747, PEX11B, DDX31, LRFN1, ASNS, COPS2, MMP24, IARS2, BIRC5, ZNF787, SLC18A2,
GATA4, CACNG4, SP1, OVOL1, OR52W1, ABHD13, MEST, SLC35B1, TUBG1, RHBDD3, NOTCH3, PTGR3, CHAF1A, CALN1, POLR2C, CBX4, PEDS1, MPPED1, FDX1, LRP12, SREBF2, NR1H3, COPS8, SGO1, PRKCQ,
ZNF479, EIF4B, ZNF738, TMED10, RHOB, PCGF6, ST8SIA6, UBL4B, PPP2R3B, COPE, SLC6A7, GPR19, ONECUT2, NCOA2, SRI, DDX46, H2BC13, SYT3, PTPRN2, KIR3DS1, SYNJ2, NME3, WARS1, FURIN, ENPP6,
PARP1, TPO, UGP2, ARHGEF19, RAD9A, NUP93, RAB14, RBM47, ARHGAP29, ZC3H13, PPP1R1A, CBL, HMOX2, BIRC2, HEMK1, MYBL1, REEP6, RAB33A, SMG1, C5AR1, FOXC1, APOM, AZIN1, H2AC11, CITED4,
GJA3, SLC12A5, TOM1, MAST2, CPB1, TEAD2, MAP3K8, SLC5A9, CUL3, NSF, TLE5, COPS5, HTR2C, MS4A14, NR2E1, UBTF, NIT1, EXOSC2, BAG2, RAB11A, SH3TC1, HRK, DNM2, ZNF174, RACGAP1,
PPP1R15B, PECR, SF3A3, IL17C, USP13, CXCL16, DLG2, ZNF48, DMRT1, HYLS1, DEGS2, SRSF8, BCAT1, KCNG4, TSPAN17, GPR183, MYLK3, UBR5, PSMD14, DMRT3, SEMA7A, REPIN1, PPP1R12B, JAG2, MSMO1,
C8G, PSKH1, DLG4, AASDHPPT, ARHGAP20, ZFX, PCDHB5, NDUFB9, EGLN2, MTRR, FNTA, TRPM4, USP6, OGFOD2, VPS11, ZNF688, WNT9B, ADGRG5, ACSS1, EIF3G, F9, RBM25, ZNF566, SIAH3, TIMM50,
CAPN2, ADAM9, HLA-DRB5, PIP5K1C, H2BC14, CLCNKB, ADAM28, ZNF440, RAB6B, USP32, U2AF1L4, SLC34A3, SERPINB8, WDR54, ADORA1, PREB, SEC13, UGT1A1, FAM120A, KCTD10, USP39, NSRP1, TTF2, SYT10, ARPC1A,
C11orf24, PLPPR2, BARHL1, ADGRE3, SDS, EPB41, PLK2, CADM3, SLC39A12, SUMO2, INKA2, SLC19A3, PSMB5, DDIT4, RNF40, KCNE4, KDM5D, TACC3, NR5A1, SASH3, NSMCE1, ATCAY, ZNF83, SSH3, PSMC1,
ADAMTS13, MYBL2, CDKL4, FOXK1, PIAS4, PPM1D, RNF25, PSMD7, CBLL1, ACACB, HDAC8, ZNF423, SULF1, KISS1, BATF, SUOX, E2F3, FGF17, RBM26, NFIC, EGR2, PSMC3, ROCK1, OR7C2, KAT2A,
DYNC1H1, CCT2, CUL5, MAP6, ATOH7, ZNF461, AKAP10, KLK4, HES4, LRP11, TFAP2C, DKK3, RPH3A, NRBP1, EIF5B, UBR2, GJA9-MYCBP, TFCP2L1, PGK2, ATP6V1C2, LOC390705, DNAJB4, RPGRIP1, PNPLA5, ANPEP,
OR1G1, ARF4
